Organism: Macaca mulatta
Source: Gene Ontology annotations
Aspect: molecular function
Evidence codes: IEA electronic annotation

Genes annotated directly (1):
- CTH (cystathionine gamma-lyase): enables, IEA

GO term: homocysteine desulfhydrase activity
Catalysis of the reaction: L-homocysteine + H2O = 2-oxobutanoate + hydrogen sulfide + NH4+ + H+.
Identifier: GO:0047982
Parent terms: is a carbon-sulfur lyase activity
